Gene list: rift valley fever
Species: Homo sapiens
Database: Harmonizome dataset DISEASES Text-mining Gene-Disease Association Evidence Scores
Description: A viral infectious disease that results_in infection, has_material_basis_in Rift Valley fever virus, which is transmitted_by Aedes mosquitoes. The virus affects domestic animals (cattle, buffalo, sheep, goats, and camels) and humans. The infection has_symptom jaundice, has_symptom vomiting blood, has_symptom passing blood in the feces, has_symptom ecchymoses (caused by bleeding in the skin), has_symptom bleeding from the nose or gums, has_symptom menorrhagia and has_symptom bleeding from venepuncture sites. (Human Disease Ontology, DOID_1328)
Set type: disease
Association: gene-disease associations from automated text-mining of biomedical literature
Measurement: association by text-mining

Genes (28):
- CPSF2 (cleavage and polyadenylation specific factor 2)
- PRNT (prion locus lncRNA, testis expressed)
- CHAD (chondroadherin)
- CELA3B (chymotrypsin like elastase 3B)
- PRSS21 (serine protease 21)
- PTPRF (protein tyrosine phosphatase receptor type F)
- PABPC1 (poly(A) binding protein cytoplasmic 1)
- FRS2 (fibroblast growth factor receptor substrate 2)
- HLA-DOB (major histocompatibility complex, class II, DO beta)
- REXO1L1P (REXO1 like 1, pseudogene)
- STAB2 (stabilin 2)
- DSPP (dentin sialophosphoprotein)
- RER1 (retention in endoplasmic reticulum sorting receptor 1)
- LCK (LCK proto-oncogene, Src family tyrosine kinase)
- EPB41 (erythrocyte membrane protein band 4.1)
- CD209 (CD209 molecule)
- RAF1 (Raf-1 proto-oncogene, serine/threonine kinase)
- DSP (desmoplakin)
- PI3 (peptidase inhibitor 3)
- UROD (uroporphyrinogen decarboxylase)
- RIGI (RNA sensor RIG-I)
- APOLD1 (apolipoprotein L domain containing 1)
- PRRC2A (proline rich coiled-coil 2A)
- TLR3 (toll like receptor 3)
- HSP90AA1 (heat shock protein 90 alpha family class A member 1)
- IFNA2 (interferon alpha 2)
- PROS1 (protein S)
- WT1 (WT1 transcription factor)
